# microtubule-severing ATPase activity (GO:0008568)

Organism: Caenorhabditis elegans
Source: WormEnrichr library Coexpression Predicted GO Molecular Function 2018
Set type: genes predicted for the term from their co-expression with genes already linked to it

Genes (86):
aat-3, aqp-2, arl-6, atf-2, cam-1, cbp-1, ceh-44, cfi-1, chd-3, cpt-1, csk-1, daf-19, dep-1, dlg-1, ebax-1, ebp-2, efn-4, egl-27, egl-46, etr-1, F14B4.1, gap-2, gck-4, grdn-1, hbl-1,
hmp-1, hmp-2, hst-3.2, ifta-1, jmjd-2, klp-20, kpc-1, lat-1, ldb-1, let-526, lgl-1, lin-17, lrk-1, madd-2, magi-1, mapk-15, marc-4, mbk-2, mel-11, mep-1, mig-10, nab-1, nono-1, nrps-1, osg-1,
pag-3, par-3, phkb-1, plx-1, pop-1, ptp-3, rab-28, rga-2, rga-9, rhgf-2, rin-1, rpm-1, sam-10, set-16, set-26, slo-1, snf-1, snx-27, sop-2, src-1, ssl-1, sup-26, syd-1, syd-2, syd-9,
syg-2, T05A7.11, tbc-13, ttx-1, ttyh-1, twk-11, unc-71, unc-73, vab-1, vab-15, zfh-2
